Organism: Homo sapiens
Source: Enrichr library Rare Diseases AutoRIF Gene Lists
Set type: genes associated with a disease
Resource: https://amp.pharm.mssm.edu/geneshot/

Genes (25):
ALDH5A1, ANO10, ATP8A2, BAD, BOLL, CA8, CAD, CHIA, DDHD2, EGF, KCNV2, LDLR, LHFPL5, MAL, POLE, REN, SACS, SEL1L, SNX14, SUMO1, TRAPPC9, VLDLR, VWA3B, WDR81, WWOX

Gene set: Dysequilibrium syndrome
